Organism: Homo sapiens
Source: Harmonizome dataset Pathway Commons Protein-Protein Interactions
Set type: interacting protein
Association: protein-protein associations from low-throughput or high-throughput protein-protein interaction data
Measurement: association by data aggregation

Genes (282):
ACACA, ACTA2, ACTG2, ADAR, ALYREF, ANXA1, ARID4A, ARID4B, ATF2, ATP5F1A, ATXN2L, BLOC1S1, BORCS5, BORCS7, BRMS1, CBX3, CD81, CHD3, CHD4, CKB, CREBBP, CTSG, DDX17, DDX19A, DDX19B,
DDX21, DDX3X, DDX3Y, DDX6, DEFA1, DEFA3, DEFA4, DHX15, DHX30, DHX9, DMBT1, DYNC2H1, DYNLL1, EDC4, EEF1A1, EEF1A1P5, EEF1A2, ELANE, ELAVL1, ENO1, EP300, ERH, FAU, FUS, GAPDH,
GATAD2A, GATAD2B, GPS2, GRPEL1, H1-1, H1-10, H1-6, H2AC12, H2AC13, H2AC14, H2AC19, H2AC20, H2AC25, H2AC4, H2AC6, H2AC7, H2AJ, H2BC1, H2BC11, H2BC12, H2BC12L, H2BC13, H2BC14, H2BC15, H2BC17,
H2BC21, H2BC26, H2BC3, H2BC5, H2BC7, H2BC9, H3-3A, H3-4, H3C15, H3C2, H4C6, HDAC1, HDAC10, HDAC2, HDAC3, HDAC8, HMG20B, HNRNPA0, HNRNPA1, HNRNPA1L2, HNRNPA2B1, HNRNPA3, HNRNPAB, HNRNPC, HNRNPD,
HNRNPDL, HNRNPF, HNRNPH1, HNRNPH2, HNRNPH3, HNRNPK, HNRNPL, HNRNPR, HNRNPU, HNRNPUL1, HSP90AB1, HSPD1, ICAM1, IGF2BP1, IGF2BP2, IGF2BP3, IGHA1, IGHG1, IGHG2, IGKC, IGLC1, IGLC2, IGLC6, IGSF8, ILF2,
ILF3, IRS4, ITGA4, KDM1A, KPNA3, KPNA4, KPNB1, LDHA, LDHB, LGALS3BP, LTF, LYZ, MATR3, MBD3, MCCC1, MCCC2, MIB2, MOV10, MPO, MRPL12, MTA1, MTA2, MTA3, MYBBP1A, NCOR1,
NCOR2, NEFH, NISCH, NKRF, NPM1, NUCLEOLIN, PABPC1, PABPC4, PABPN1, PCBP2, PCCA, PCCB, PCMT1, PFN1, PHB2, PHF21A, PIK3CA, PIK3CB, PIK3R1, PIK3R2, PIK3R3, PIP, POTEE, POTEF, PPIA,
PRKRA, PRTN3, PTBP1, RALY, RBBP4, RBBP7, RBMX, RCOR1, REST, RNF20, RNF40, RPL10A, RPL11, RPL12, RPL13A, RPL13AP3, RPL14, RPL15, RPL17, RPL18, RPL18A, RPL19, RPL21, RPL22, RPL23,
RPL23A, RPL24, RPL26, RPL26L1, RPL27, RPL27A, RPL28, RPL3, RPL30, RPL31, RPL32, RPL34, RPL35, RPL35A, RPL36, RPL36A, RPL36AL, RPL37A, RPL4, RPL5, RPL6, RPL7, RPL7A, RPL8, RPLP0,
RPLP1, RPS10, RPS11, RPS12, RPS13, RPS15A, RPS18, RPS19, RPS2, RPS20, RPS23, RPS24, RPS26, RPS3, RPS3A, RPS4X, RPS5, RPS6, RPS7, RPS8, RPS9, RPSA, RTRAF, SAP18, SAP30,
SAP30L, SLC25A4, SLC25A5, SLC25A6, SNRPD3, SPRTN, SRP9, SRSF4, SRSF5, SRSF6, STAT1, STAT2, STAU1, SUDS3, SYNCRIP, TBL1X, TBL1XR1, TUBA1A, TUBA1C, TUBB, TUBB4B, UBC, UPF1, WDR6, XRN2,
YBX1, YBX3, YWHAB, YWHAE, YWHAG, YWHAQ, YWHAZ

Gene set: HIST2H2BF
histone cluster 2, H2bf. Histones are basic nuclear proteins that are responsible for the nucleosome structure of the chromosomal fiber in eukaryotes. This structure consists of approximately 146 bp of DNA wrapped around a nucleosome, an octamer composed of pairs of each of the four core histones (H2A, H2B, H3, and H4). The chromatin fiber is further compacted through the interaction of a linker histone, H1, with the DNA between the nucleosomes to form higher order chromatin structures. This gene encodes a member of the histone H2B family and is found in a histone cluster on chromosome 1. [provided by RefSeq, Jan 2013] (NCBI Entrez Gene Database, 440689)
Link: http://www.ncbi.nlm.nih.gov/gene/440689
